Organism: Homo sapiens
Source: miEAA, miRWalk Diseases mature

microRNAs (1):
hsa-miR-17-5p

microRNA set: Polycystic Kidney Autosomal Dominant
